# Phosphoribosyl pyrophosphate

Organism: Homo sapiens
Source: Harmonizome dataset HMDB Metabolites of Enzymes
Set type: metabolite
Association: protein-metabolite associations by manual literature curation
Measurement: association by literature curation

Genes (11):
APRT, HPRT1, NAMPT, NAPRT, PPAT, PRPS1, PRPS1L1, PRPS2, QPRT, UMPS, UPRT

Link: http://www.hmdb.ca/metabolites/HMDB00280
